# ectopic Sertoli cells

Organism: Mus musculus
Source: Mouse Genome Informatics, Mammalian Phenotype annotations of single-gene genotypes

abnormal position of the supporting cells of the seminiferous tubule epithelium that create the blood-testes barrier and enable spermatogenesis

Genes whose perturbation gives this phenotype (6):
- Bsg (basigin): Bsg<tm1Tmu>/Bsg<tm1Tmu> PMID:23727514
- Kpna6 (karyopherin subunit alpha 6): Kpna6<Gt(AJ0609)Wtsi>/Kpna6<Gt(AJ0609)Wtsi> PMID:34473250; Kpna6<tm1Bdr>/Kpna6<tm1Bdr> PMID:34473250
- Mad2l2 (MAD2 mitotic arrest deficient-like 2): Mad2l2<tm1.1Mpz>/Mad2l2<tm1.1Mpz> PMID:24009519
- Map7 (microtubule-associated protein 7): Map7<mshi>/Map7<mshi> PMID:8875885
- Nr0b1 (nuclear receptor subfamily 0, group B, member 1): Nr0b1<tm1.1Lja>/Y PMID:11564714
- Xkr8 (XK related 8): Xkr8<tm1.2Osa>/Xkr8<tm1.2Osa> PMID:31712393

Identifier: MP:0006428
Synonyms: heterotopic Sertoli cells
Parent terms: is a abnormal Sertoli cell morphology
